Organism: Rattus norvegicus
Source: Gene Ontology annotations
Aspect: molecular function
Evidence codes: IEA electronic annotation; ISO sequence orthology

Genes annotated directly (4):
- Slc6a6 (solute carrier family 6 member 6): enables, ISO
- Slc38a5 (solute carrier family 38, member 5): enables, ISO
- Slc36a1 (solute carrier family 36 member 1): enables, IEA; ISO
- Slc6a14 (solute carrier family 6 member 14): enables, ISO

Further genes annotated to more specific terms (14):
Sfxn1 Slc1a4 Slc36a2 Slc36a3 Slc36a4 Slc38a1 Slc38a2 Slc38a3 Slc38a4 Slc38a7 Slc3a2 Slc6a15 Slc6a19 Slc7a8

GO term: alanine transmembrane transporter activity
Enables the transfer of alanine from one side of a membrane to the other. Alanine is 2-aminopropanoic acid.
Identifier: GO:0022858
Parent terms: is a neutral L-amino acid transmembrane transporter activity; is a carboxylic acid transmembrane transporter activity
Child terms with annotated genes: L-alanine transmembrane transporter activity (9); alanine:sodium symporter activity (6)
